# delayed heart looping

Organism: Mus musculus
Source: Mouse Genome Informatics, Mammalian Phenotype annotations of single-gene genotypes

late onset of the initiation and/or completion of looping of the primitive heart tube

Genes whose perturbation gives this phenotype (9):
- Ccdc160 (coiled-coil domain containing 160): Ccdc160<Gt(179B2)Cmhd>/Y
- Fhod3 (formin homology 2 domain containing 3): Fhod3<tm1Hsum>/Fhod3<tm1Hsum> PMID:23213483
- Foxo1 (forkhead box O1): Foxo1<tm1Whb>/Foxo1<tm1Whb> PMID:14978268
- Gata4 (GATA binding protein 4): Gata4<tm1Grg>/Gata4<tm1Grg> PMID:22589735
- Kif3a (kinesin family member 3A): Kif3a<tm1Gsn>/Kif3a<tm1Gsn> PMID:10220415
- Pkn2 (protein kinase N2): Pkn2<tm1a(KOMP)Wtsi>/Pkn2<tm1a(KOMP)Wtsi> PMID:26774483
- Ptprj (protein tyrosine phosphatase receptor type J): Ptprj<tm1Taka>/Ptprj<tm1Taka> PMID:12588999
- Tal1 (T cell acute lymphocytic leukemia 1): Tal1<tm2Wehi>/Tal1<tm2Wehi> PMID:10572089
- Tbx3 (T-box 3): Tbx3<tm1Jcib>/Tbx3<tm1Jcib> PMID:17460765

Identifier: MP:0009328
Synonyms: delayed cardiac looping
Parent terms: is a abnormal heart looping; is a delayed heart development
